Organism: Homo sapiens
Source: Harmonizome dataset Pathway Commons Protein-Protein Interactions
Set type: interacting protein
Association: protein-protein associations from low-throughput or high-throughput protein-protein interaction data
Measurement: association by data aggregation

Genes (48):
- ABCD3 (ATP binding cassette subfamily D member 3)
- ATP6V1D (ATPase H+ transporting V1 subunit D)
- ATP6V1F (ATPase H+ transporting V1 subunit F)
- CD55 (CD55 molecule (Cromer blood group))
- CYB5R1 (cytochrome b5 reductase 1)
- EGFR (epidermal growth factor receptor)
- FAM3C (FAM3 metabolism regulating signaling molecule C)
- GPRC5A (G protein-coupled receptor class C group 5 member A)
- HNRNPL (heterogeneous nuclear ribonucleoprotein L)
- HNRNPR (heterogeneous nuclear ribonucleoprotein R)
- LAMTOR3 (late endosomal/lysosomal adaptor, MAPK and MTOR activator 3)
- MMGT1 (membrane magnesium transporter 1)
- MRPL11 (mitochondrial ribosomal protein L11)
- MRPL13 (mitochondrial ribosomal protein L13)
- MRPL17 (mitochondrial ribosomal protein L17)
- MRPL22 (mitochondrial ribosomal protein L22)
- MRPL23 (mitochondrial ribosomal protein L23)
- MRPL32 (mitochondrial ribosomal protein L32)
- MRPL38 (mitochondrial ribosomal protein L38)
- MRPL40 (mitochondrial ribosomal protein L40)
- MRPL44 (mitochondrial ribosomal protein L44)
- MRPL51 (mitochondrial ribosomal protein L51)
- MRPS14 (mitochondrial ribosomal protein S14)
- MRPS16 (mitochondrial ribosomal protein S16)
- MSLN (mesothelin)
- NDUFA10 (NADH:ubiquinone oxidoreductase subunit A10)
- NDUFA12 (NADH:ubiquinone oxidoreductase subunit A12)
- NDUFB4 (NADH:ubiquinone oxidoreductase subunit B4)
- NDUFB5 (NADH:ubiquinone oxidoreductase subunit B5)
- NDUFB6 (NADH:ubiquinone oxidoreductase subunit B6)
- NDUFB7 (NADH:ubiquinone oxidoreductase subunit B7)
- NDUFB9 (NADH:ubiquinone oxidoreductase subunit B9)
- NDUFS6 (NADH:ubiquinone oxidoreductase subunit S6)
- NDUFS7 (NADH:ubiquinone oxidoreductase core subunit S7)
- NDUFS8 (NADH:ubiquinone oxidoreductase core subunit S8)
- PEX5 (peroxisomal biogenesis factor 5)
- PTCD3 (pentatricopeptide repeat domain 3)
- PUF60 (poly(U) binding splicing factor 60)
- RALA (RAS like proto-oncogene A)
- RHOA (ras homolog family member A)
- RPS15 (ribosomal protein S15)
- SCFD1 (sec1 family domain containing 1)
- SFXN3 (sideroflexin 3)
- SLC25A24 (solute carrier family 25 member 24)
- TAF1 (TATA-box binding protein associated factor 1)
- UQCRFS1 (ubiquinol-cytochrome c reductase, Rieske iron-sulfur polypeptide 1)
- UQCRH (ubiquinol-cytochrome c reductase hinge protein)
- VDAC2 (voltage dependent anion channel 2)

Set: MPV17
MpV17 mitochondrial inner membrane protein. This gene encodes a mitochondrial inner membrane protein that is implicated in the metabolism of reactive oxygen species. Mutations in this gene have been associated with the hepatocerebral form of mitochondrial DNA depletion syndrome (MDDS). [provided by RefSeq, Jul 2008] (NCBI Entrez Gene Database, 4358)
Link: http://www.ncbi.nlm.nih.gov/gene/4358
